# Non-ST Elevated Myocardial Infarction

Organism: Homo sapiens
Source: Enrichr library DisGeNET
Set type: genes associated with a disease
Resource: https://www.disgenet.org

Genes (16):
- ATP12A (ATPase H+/K+ transporting non-gastric alpha2 subunit)
- ATP4A (ATPase H+/K+ transporting subunit alpha)
- CAD (carbamoyl-phosphate synthetase 2, aspartate transcarbamylase, and dihydroorotase)
- CD14 (CD14 molecule)
- CYP2C19 (cytochrome P450 family 2 subfamily C member 19)
- DRAM2 (DNA damage regulated autophagy modulator 2)
- F3 (coagulation factor III, tissue factor)
- FASTK (Fas activated serine/threonine kinase)
- GP1BA (glycoprotein Ib platelet subunit alpha)
- ITGA2B (integrin subunit alpha 2b)
- MMP1 (matrix metallopeptidase 1)
- MMP3 (matrix metallopeptidase 3)
- MMP9 (matrix metallopeptidase 9)
- PON1 (paraoxonase 1)
- PTPN22 (protein tyrosine phosphatase non-receptor type 22)
- SELP (selectin P)
